small-subunit processome assembly
Caenorhabditis elegans, Gene Ontology annotations

The aggregation, arrangement and bonding together of proteins and RNA molecules to form a small-subunit processome.

Identifier: GO:0034462
Synonyms: small subunit processome assembly; SSU processome assembly
Parent terms: is a protein-RNA complex assembly; part of cytosolic small ribosomal subunit assembly
Aspect: biological process
Evidence codes: IBA biological aspect of ancestor

Genes annotated directly (1):
- F57B10.8 (Activator of basal transcription 1): involved in, IBA
